Organism: Danio rerio
Source: Gene Ontology annotations
Aspect: biological process
Evidence codes: IDA direct assay; ISS sequence or structural similarity

Genes annotated directly (5):
- cyp19a1b (cytochrome P450 family 19 subfamily A member 1b): acts upstream of or within, IDA; IDA PMID:16458310; IDA PMID:16698076
- esr1: acts upstream of or within, IDA PMID:18801367; IDA PMID:25106122
- esr2a: acts upstream of or within, IDA PMID:25106122
- esr2b: acts upstream of or within, IDA PMID:25106122
- hsp90ab1 (heat shock protein 90 alpha family class B member 1): involved in, ISS (occurs in liver)

Further genes annotated to more specific terms (12):
adgrl3.1, amy2al1, c9, fam20cl, hdlbpa, hpxa, lman1, nupr1b, slc31a1, ssr1, vtg1, vtg3

GO term: response to estrogen
Any process that results in a change in state or activity of a cell or an organism (in terms of movement, secretion, enzyme production, gene expression, etc.) as a result of stimulus by an estrogen, C18 steroid hormones that can stimulate the development of female sexual characteristics.
Identifier: GO:0043627
Synonyms: response to estrogen stimulus; response to oestrogen stimulus
Parent terms: is a response to hormone
Child terms with annotated genes: cellular response to estrogen stimulus (13)
